Organism: Homo sapiens
Source: GenCC gene-disease validity submissions

Genes (1):
- YY1 (YY1 transcription factor): strong (autosomal dominant, Labcorp Genetics (formerly Invitae)) PMID:10490658 PMID:17218270; definitive (autosomal dominant, G2P) PMID:21076407 PMID:28575647; strong (autosomal dominant, PanelApp Australia) PMID:28575647; supportive (autosomal dominant, Orphanet) PMID:28575647

Disease: Gabriele de Vries syndrome
Identifier: MONDO:0044738
